Organism: Drosophila melanogaster
Source: Alliance of Genome Resources disease annotations
Evidence codes: IEA electronic annotation

Associated genes (1):
- Rab11 (Rab11): implicated via orthology, IEA based on RAB11B (Hsa)

Disease: neurodevelopmental disorder with ataxic gait, absent speech, and decreased cortical white matter
An autosomal dominant intellectual developmental disorder characterized by severely delayed psychomotor development apparent from infancy including delayed and difficulty walking, intellectual disability, and absent speech; decreased cortical white matter often with other brain anomalies; and variable additional features including hip dysplasia, tapering fingers, and seizures that has material basis in heterozygous mutation in the RAB11B gene on chromosome 19p13.
Identifier: DOID:0070753
Synonyms: NDAGSCW; RAB11B-RELATED CONDITION
Parent terms: is a autosomal dominant intellectual developmental disorder; is a Leukoencephalopathies
